Organism: Mus musculus
Source: Gene Ontology annotations
Aspect: biological process
Evidence codes: IDA direct assay; IEA electronic annotation; IMP mutant phenotype; ISO sequence orthology

Genes annotated directly (13):
- Ppp1r1b (protein phosphatase 1, regulatory inhibitor subunit 1B): acts upstream of or within, IMP PMID:18496528
- Ppp5c (protein phosphatase 5, catalytic subunit): acts upstream of or within, IMP PMID:16102737
- Gria1 (glutamate receptor, ionotropic, AMPA1 (alpha 1)): involved in, ISO
- Ppp2r2a (protein phosphatase 2, regulatory subunit B, alpha): acts upstream of or within, IMP PMID:16102737
- Prkce (protein kinase C, epsilon): acts upstream of or within, IMP PMID:16899053
- Drd2 (dopamine receptor D2): acts upstream of or within, IMP PMID:11264672; IMP PMID:11567069; IMP PMID:12182883; IMP PMID:9252189; 1 more
- Npy1r (neuropeptide Y receptor Y1): involved in, ISO
- Grin1 (glutamate receptor, ionotropic, NMDA1 (zeta 1)): acts upstream of or within, IMP PMID:18423864
- Slc1a1 (solute carrier family 1 (neuronal/epithelial high affinity glutamate transporter, system Xag), member 1): involved in, IDA (part of conditioned place preference) PMID:28049029; IMP (part of conditioned place preference) PMID:28049029
- Adra1b (adrenergic receptor, alpha 1b): acts upstream of or within, IMP PMID:11923452
- Prkcg (protein kinase C, gamma): involved in, IMP PMID:11246146
- Gabrb3 (GABRB3, gamma-aminobutyric acid type A receptor subunit beta 3): acts upstream of or within, IMP PMID:22114279
- Drd3 (dopamine receptor D3): acts upstream of or within, IMP PMID:12574430

Genes annotated directly: involved in, IEA (5):
Creb1, Adra2a, Cartpt, Fosb, Pnoc

Further genes annotated to more specific terms (3):
- Adcy8 (adenylate cyclase 8)
- Oprm1 (opioid receptor, mu 1)
- Ppp1r9b (protein phosphatase 1, regulatory subunit 9B)

GO term: response to morphine
Any process that results in a change in state or activity of a cell or an organism (in terms of movement, secretion, enzyme production, gene expression, etc.) as a result of a morphine stimulus. Morphine is an opioid alkaloid, isolated from opium, with a complex ring structure.
Identifier: GO:0043278
Parent terms: is a response to isoquinoline alkaloid
Child terms with annotated genes: cellular response to morphine (3)
